Organism: Caenorhabditis elegans
Source: WormEnrichr library RNAi Phenotypes WormBase 2018
Set type: genes associated with a phenotype

Genes (15):
B0261.6, B0261.5, rps-15A, rsks-1, rps-6, let-363, hsf-1, daf-2, ife-2, rpl-9, prdh-1, rps-15, ifg-1, atfs-1, rpl-36

Set: organism heat response variant WBPhenotype:0001273
